Organism: Rattus norvegicus
Source: Rat Genome Database Pathway Ontology annotations
Evidence codes: ISO sequence orthology

Genes annotated directly (11):
- Timm10 (translocase of inner mitochondrial membrane 10): ISO PMID:14726512
- Timm10b (translocase of inner mitochondrial membrane 10B): ISO PMID:14726512
- Timm22 (translocase of inner mitochondrial membrane 22): ISO PMID:14726512
- Timm9 (translocase of inner mitochondrial membrane 9): ISO PMID:14726512
- Tomm20 (translocase of outer mitochondrial membrane 20): ISO PMID:25980382
- Tomm22 (translocase of outer mitochondrial membrane 22): ISO PMID:25980382
- Tomm40 (translocase of outer mitochondrial membrane 40): ISO PMID:25980382
- Tomm5 (translocase of outer mitochondrial membrane 5): ISO PMID:25980382
- Tomm6 (translocase of outer mitochondrial membrane 6): ISO PMID:25980382
- Tomm7 (translocase of outer mitochondrial membrane 7): ISO PMID:25980382
- Tomm70 (translocase of outer mitochondrial membrane 70): ISO PMID:25980382

Pathway: carrier pathway of mitochondrial protein import
The carrier pathway delivers many of the inner mitochondrial membrane proteins. These proteins are synthesized without a presequence.
Identifier: PW:0002138
Parent terms: is a mitochondrial protein import pathway
